# Chromosome 8 monosomy 8p

Organism: Homo sapiens
Source: Enrichr library Rare Diseases AutoRIF ARCHS4 Predictions
Set type: genes associated with a disease
Resource: https://amp.pharm.mssm.edu/geneshot/

Genes (200):
ECPAS, ARFGEF3, ERMAP, RP11-628J14.1, TRPM4, ZNF385B, PARM1, SPTB, SPG7, HOXB13, RP11-40A7.2, SLC45A3, NATD1, OSBP2, ARHGEF37, CLDN8, CTC-756D1.1, ACSL3, SPTA1, SPTBN2, RIN2, TNS1, TRPV6, TPD52, PTPN3,
RAP1GAP, TGM4, NDRG1, KLK3, RPL7P16, CNN1, AFF1, CWH43, NPY, RALGAPA2, SIPA1L3, SPON2, GCNT1, MARK2, AMD1, CREB3L4, TMED4, PHKG1, LRRC2, PPM1H, NKX3-1, DOP1B, TOM1L1, RREB1, PCNX3,
USP54, SLC4A1, ENDOD1, AHSP, AR, PPP1R12B, SPDEF, FOLH1, TDRD1, SLC30A8, PFKFB2, DCAF6, HBM, BMPR1B, STEAP1, FECH, NUMA1, CACNA1B, NEFH, ERFE, ACACA, PRAC1, GPRIN2, NCAPD3, FYCO1,
CORO2A, FOXA1, TCEA3, ALOX15B, GUCY1A1, ALAD, TACC2, SYNPO2L, NUDT19, XPO7, ANKH, KLK2, POTEH, STEAP2, SORD, ABCC4, MOB1B, AMHR2, AMACR, ACP3, CPSF1P1, DMXL1, TJP1, ARHGEF38, PPP3CA,
TM7SF2, ICA1, HMGN2P46, ADCY6, SYT7, SHROOM3, TBX3, RIPOR3, FOXO3, ANO7, RDH11, EPN3, CHRNA2, SEC22B, HEMGN, CANT1, SLC7A8, BCAM, PCMTD1, TMEM26, SACK1F, EP300, KCNH6, IFIT1B, DAG1,
ANKRD9, SLC30A4, ELK4, INHA, KLK4, TMCC2, MIMS2, VLDLR, COBLL1, TLCD4, UTRN, ZDHHC2, GYPA, SOCS2, PLPP1, MARVELD2, RERE, KEL, EPB42, ABHD2, SCG5, NAALADL2, ALPK3, GMPR, FHDC1,
HBD, CGNL1, MYH11, PDLIM5, TMPRSS2, TRPM8, AC006116.14, C1orf116, PDZRN3, SRMS, GPR137, NFIX, WT1, SLC9A2, LDB3, SIM2, GATA5, MIA3, TSPO2, C9orf152, MPC2, FNIP1, MAGEB3, TIAL1, EPOR,
DDI2, RP11-599B13.9, HECTD4, ARHGAP6, LMAN1L, SLC4A4, PRUNE2, NUDT4, SCGN, GRHL2, TSPYL1, TRGV9, POTEI, EHF, HPN, HOMER2, FASN, WNK1, TMOD1, LRRC26, TRIM10, TAL1, PKP2, KCNN2, CASZ1
